# FAT10 activating enzyme activity (GO:0019780)

Organism: Homo sapiens
Source: miEAA, GO Annotations indirect mature

microRNAs (33):
hsa-let-7a-5p, hsa-miR-1-3p, hsa-miR-125b-5p, hsa-miR-1272, hsa-miR-129-5p, hsa-miR-153-5p, hsa-miR-187-5p, hsa-miR-2355-3p, hsa-miR-31-5p, hsa-miR-3127-3p, hsa-miR-3617-3p, hsa-miR-3667-3p, hsa-miR-3667-5p, hsa-miR-3679-3p, hsa-miR-3682-3p, hsa-miR-4502, hsa-miR-4645-5p, hsa-miR-4646-3p, hsa-miR-4673, hsa-miR-501-5p, hsa-miR-5092, hsa-miR-548ao-3p, hsa-miR-5591-3p, hsa-miR-5690, hsa-miR-615-3p,
hsa-miR-6509-5p, hsa-miR-660-5p, hsa-miR-6734-3p, hsa-miR-6756-3p, hsa-miR-676-3p, hsa-miR-6826-3p, hsa-miR-6868-3p, hsa-miR-8069
